GO term: DNA topoisomerase activity
Species: Aspergillus nidulans FGSC A4
Database: Gene Ontology annotations
Description: Catalysis of the transient cleavage and passage of individual DNA strands or double helices through one another, resulting a topological transformation in double-stranded DNA.
Identifier: GO:0003916
Parent terms: is a nucleic acid conformation isomerase activity; is a catalytic activity, acting on DNA
Child terms with annotated genes: DNA topoisomerase type I (single strand cut, ATP-independent) activity (2); DNA topoisomerase type II (double strand cut, ATP-hydrolyzing) activity (2)
Aspect: molecular function
Evidence codes: IEA electronic annotation

Genes annotated directly (1):
- ANIA_04555 (DNA topoisomerase 3): enables, IEA

Further genes annotated to more specific terms (3):
- ANIA_00253 (DNA topoisomerase 1)
- ANIA_05406 (DNA topoisomerase 2)
- ANIA_08259 (putative meiosis-specific topoisomerase Spo11)
